Compound: SM-122
Species: Homo sapiens
Database: Probes & Drugs

Targets (5):
- BIRC8 (baculoviral IAP repeat containing 8): cellular pActivity 8.74
- BIRC3 (baculoviral IAP repeat containing 3): inhibitor; biochemical pActivity 8.74; cellular pActivity 7.74
- KRAS (KRas proto-oncogene, GTPase): biochemical pActivity 7.0
- XIAP (X-linked inhibitor of apoptosis): inhibitor; biochemical pActivity 7.59; cellular pActivity 6.39
- BIRC2 (baculoviral IAP repeat containing 2): inhibitor; biochemical pActivity 9.0; cellular pActivity 8.59
